# collagen-activated tyrosine kinase receptor signaling pathway

Organism: Caenorhabditis elegans
Source: Gene Ontology annotations
Aspect: biological process
Evidence codes: IEA electronic annotation

The series of molecular signals initiated by collagen binding to its receptor on the surface of a target cell where the receptor possesses tyrosine kinase activity, and ending with the regulation of a downstream cellular process, e.g. transcription.

Genes annotated directly (1):
- ddr-2 (Discoidin domain-containing receptor tyrosine kinase B): involved in, IEA

Identifier: GO:0038063
Synonyms: collagen-activated RTK signaling pathway; collagen-activated tyrosine kinase receptor signalling pathway
Parent terms: is a cell surface receptor protein tyrosine kinase signaling pathway; is a collagen-activated signaling pathway
